Organism: Homo sapiens
Source: Harmonizome
Protein domains predicted for gene products based on sequence similarity to known domain signatures

FANCL (E3 ubiquitin-protein ligase FANCL)
DAO, DDO (D-amino acid oxidase, conserved site)
CREBBP, EP300 (Zinc finger, TAZ-type)
DARS1, DARS2, KARS1, NARS1, NARS2 (Aminoacyl-tRNA synthetase, class II (D/K/N)-like)
CAD, OTC (Aspartate/ornithine carbamoyltransferase, Asp/Orn-binding domain)
NDUFB5 (NADH:ubiquinone oxidoreductase, NDUFB5/SGDH subunit)
PUS7, PUS7L (Pseudouridine synthase, TruD, insertion domain)
GLUL, LGSN (Glutamine synthetase, catalytic domain)
C17orf75 (Protein Njmu-R1)
TMEM174 (Transmembrane protein 174)
CP, F5, F8, HEPH, HEPHL1, SNAI3 (Multicopper oxidase, copper-binding site)
NOX3 (NADPH oxidase 3)
GNRHR (Gonadotrophin-releasing hormone receptor family)
SPATC1, SPATC1L (Speriolin, N-terminal)
TSEN15, TSEN2, TSEN34 (tRNA intron endonuclease, catalytic domain-like)
PLCL1 (Inactive phospholipase C-like protein 1)
SLC24A4 (Sodium/potassium/calcium exchanger 4)
RPA2, RPA4 (Replication protein A, C-terminal)
CLPX (Clp protease, ATP-binding subunit ClpX)
SFRP4 (Secreted frizzled-related protein 4)
SNX17 (Sorting nexin-17)
TPPP, TPPP2, TPPP3 (P25-alpha)
INTS9 (Integrator complex subunit 9)
SLC7A11, SLC7A5, SLC7A8 (L-type amino acid transporter)
SRP54, SRPRA (Signal recognition particle, SRP54 subunit, GTPase domain)
INF2 (Inverted formin-2)
PTPN13 (Tyrosine-protein phosphatase non-receptor type 13)
PSME1, PSME2, PSME3 (Proteasome activator pa28, C-terminal domain)
ZNF174 (Zinc finger protein 174)
MOCS1 (Molybdopterin cofactor biosynthesis C (MoaC) domain)

Collection: InterPro Predicted Protein Domain Annotations
